Organism: Schizosaccharomyces pombe
Source: PomBase single-locus phenotype annotations

Genes whose perturbation gives this phenotype (3):
- skp1 (SCF ubiquitin ligase complex subunit Skp1): skp1-A7 (amino_acid_mutation, Not assayed or wild type, microscopy) PMID:22292001
- cut7 (kinesin-5 family plus-end directed microtubule motor, bimC subfamily Cut7): cut7-GFP (fusion_or_chimera, Not assayed or wild type, microscopy) PMID:32327557
- ase1 (antiparallel microtubule cross-linking factor Ase1): ase1delta (deletion, microscopy) PMID:34346498

Phenotype: spindle collapse during meiosis I
A cell phenotype in which a short meiotic spindle assembles during meiosis I, and may begin elongation, but does not elongate normally or completely, and eventually collapses. Upon collapse the spindle may break or shrink.
Identifier: FYPO:0007103
Synonyms: meiotic spindle collapse during meiosis I; spindle collapse during first meiotic nuclear division
Parent terms: is a meiotic spindle collapse
